Organism: Homo sapiens
Source: miEAA, miRWalk Diseases mature

microRNAs (22):
- hsa-miR-126-3p
- hsa-miR-135b-5p
- hsa-miR-29a-3p
- hsa-miR-34a-5p
- hsa-miR-200a-3p
- hsa-miR-24-3p
- hsa-miR-130a-3p
- hsa-miR-181b-5p
- hsa-miR-155-5p
- hsa-miR-125a-5p
- hsa-miR-29b-3p
- hsa-miR-320a-3p
- hsa-miR-34b-5p
- hsa-miR-569
- hsa-miR-124-3p
- hsa-miR-101-3p
- hsa-miR-503-5p
- hsa-miR-22-3p
- hsa-miR-204-5p
- hsa-miR-424-5p
- hsa-miR-223-3p
- hsa-miR-9-5p

microRNA set: Leukemia Myeloid Acute
